establishment of meiotic spindle orientation
Canis lupus familiaris, Gene Ontology annotations

Any process that set the alignment of meiotic spindle relative to other cellular structures.

Identifier: GO:0051296
Synonyms: establishment of spindle orientation involved in meiotic cell cycle; meiotic spindle orientation; orienting of meiotic spindle
Parent terms: is a establishment of spindle orientation; is a establishment of meiotic spindle localization
Aspect: biological process
Evidence codes: IEA electronic annotation

Genes annotated directly (1):
- MOS (MOS proto-oncogene, serine/threonine kinase): involved in, IEA
